# snx4

Organism: Homo sapiens
Source: Harmonizome dataset GeneRIF Biological Term Annotations
Set type: biological term
Association: gene-biological term associations from literature-supported statements describing functions of genes
Measurement: association by literature curation

sorting nexin 4. This gene encodes a member of the sorting nexin family. Members of this family contain a phox (PX) domain, which is a phosphoinositide binding domain, and are involved in intracellular trafficking. This protein associated with the long isoform of the leptin receptor and with receptor tyrosine kinases for platelet-derived growth factor, insulin, and epidermal growth factor in cell cultures, but its function is unknown. This protein may form oligomeric complexes with family members. Two transcript variants, one protein coding and the other non-protein coding, have been found for this gene. [provided by RefSeq, Nov 2012] (NCBI Entrez Gene Database, 8723)

Genes (8):
- TFRC (transferrin receptor)
- PIK3C3 (phosphatidylinositol 3-kinase catalytic subunit type 3)
- CLTC (clathrin heavy chain)
- SNX2 (sorting nexin 2)
- SNX8 (sorting nexin 8)
- DNAH1 (dynein axonemal heavy chain 1)
- SNX1 (sorting nexin 1)
- SNX4 (sorting nexin 4)
